GO term: endonucleolytic cleavage to generate mature 5'-end of SSU-rRNA from (SSU-rRNA, 5.8S rRNA, LSU-rRNA)
Species: Rattus norvegicus
Database: Gene Ontology annotations
Description: Endonucleolytic cleavage between the 5'-External Transcribed Spacer (5'-ETS) and the 5' end of the SSU-rRNA of a tricistronic rRNA transcript that contains the Small Subunit (SSU) rRNA, the 5.8S rRNA, and the Large Subunit (LSU) rRNA in that order from 5' to 3' along the primary transcript, to produce the mature end of the SSU-rRNA.
Identifier: GO:0000472
Parent terms: is a endonucleolytic cleavage of tricistronic rRNA transcript (SSU-rRNA, 5.8S rRNA, LSU-rRNA); is a rRNA 5'-end processing; part of maturation of SSU-rRNA from tricistronic rRNA transcript (SSU-rRNA, 5.8S rRNA, LSU-rRNA)
Aspect: biological process
Evidence codes: IBA biological aspect of ancestor

Genes annotated directly: involved in, IBA (5):
Abt1, Fcf1, Noc4l, Nop9, Tbl3
